unc5b
Homo sapiens, Harmonizome dataset GeneRIF Biological Term Annotations

unc-5 homolog B (C. elegans). This gene encodes a member of the netrin family of receptors. This particular protein mediates the repulsive effect of netrin-1 and is a vascular netrin receptor. This encoded protein is also in a group of proteins called dependence receptors (DpRs) which are involved in pro- and anti-apoptotic processes. Many DpRs are involved in embryogenesis and in cancer progression. Two alternatively spliced transcript variants have been described for this gene. [provided by RefSeq, Oct 2011] (NCBI Entrez Gene Database, 219699)

Set type: biological term
Association: gene-biological term associations from literature-supported statements describing functions of genes
Measurement: association by literature curation

Genes (11):
- AGAP2 (ArfGAP with GTPase domain, ankyrin repeat and PH domain 2)
- ARHGEF12 (Rho guanine nucleotide exchange factor 12)
- HLX (H2.0 like homeobox)
- NEO1 (neogenin 1)
- NTN1 (netrin 1)
- NTN4 (netrin 4)
- RGMA (repulsive guidance molecule BMP co-receptor a)
- UNC5B (unc-5 netrin receptor B)
- UNC5C (unc-5 netrin receptor C)
- UQCC1 (ubiquinol-cytochrome c reductase complex assembly factor 1)
- ZEB2 (zinc finger E-box binding homeobox 2)
